Organism: Rattus norvegicus
Source: Alliance of Genome Resources disease annotations
Evidence codes: IEA electronic annotation

Associated genes (1):
- Col11a1 (collagen type XI alpha 1 chain): implicated via orthology, IEA based on COL11A1 (Hsa)

Disease: fibrochondrogenesis 1
A fibrochondrogenesis that is characterized by a flat midface with a small nose and anteverted nares, significant shortening of all limb segments but relatively normal hands and feet, and a small bell-shaped thorax with a protuberant abdomen and that has material basis in compound heterozygous mutation in the COL11A1 gene on chromosome 1p21.
Identifier: DOID:0080672
Synonyms: FBCG1
Parent terms: is a autosomal recessive disease; is a fibrochondrogenesis
